# cellular response to alkaloid (GO:0071312)

Organism: Rattus norvegicus
Source: miEAA, GO Annotations indirect mature

microRNAs (3):
- rno-let-7d-5p
- rno-miR-221-5p
- rno-miR-98-5p
